Organism: Rattus norvegicus
Source: Reactome, Enrichment Map gene sets
Note: members projected from human orthologs

Genes (25):
Csf3, Lyn, Ube2d2, Hck, Jak1, Syk, Ube2d1, Rnf7, Grb2, Cul5, Tyk2, Rps27a, Elob, Socs3, Eloc, Shc1, Ptpn11, Ubc, Ube2d3, Ubbl1, Jak2, Gab2, Ubb, Kras, Socs1

Pathway: Signaling by CSF3 (G-CSF)
Identifier: 10187075
